developmental and epileptic encephalopathy 109
Drosophila melanogaster, Alliance of Genome Resources disease annotations

A developmental and epileptic encephalopathy characterized by onset of various types of seizures in the first months or years of life that has material basis in heterozygous mutation in the FZR1 gene on chromosome 19p13.

Identifier: DOID:0070378
Synonyms: DEE109; FZR1-RELATED CONDITION
Parent terms: is a autosomal dominant disease; is a developmental and epileptic encephalopathy
Evidence codes: IEA electronic annotation

Associated genes (1):
- fzr (fizzy-related): implicated, CEC (fzr<B>) PMID:34788397; CEC (fzr<A>) PMID:34788397; CEC (TI{CRIMIC.TG4.2}fzr<CR00643-TG4.2>) PMID:34788397; 2 more | implicated via orthology, IEA based on FZR1 (Hsa)
